Organism: Mus musculus
Source: Mouse Genome Informatics, Mammalian Phenotype annotations of single-gene genotypes

Genes whose perturbation gives this phenotype (13):
- Bloc1s4 (biogenesis of lysosomal organelles complex-1, subunit 4, cappuccino): Bloc1s4<cno>/Bloc1s4<cno> PMID:11110696
- Ednrb (endothelin receptor type B): Ednrb<tm1Ywa>/Ednrb<tm1Ywa> PMID:8001159
- Hps1 (HPS1, biogenesis of lysosomal organelles complex 3 subunit 1): Hps1<ep>/Hps1<ep> PMID:9256466
- Hps3 (HPS3, biogenesis of lysosomal organelles complex 2 subunit 1): Hps3<coa>/Hps3<coa> PMID:11707070
- Hps4 (HPS4, biogenesis of lysosomal organelles complex 3 subunit 2): Hps4<le>/Hps4<le> PMID:11836498
- Hps5 (HPS5, biogenesis of lysosomal organelles complex 2 subunit 2): Hps5<ru2>/Hps5<ru2> PMID:12548288
- Lyst (lysosomal trafficking regulator): Lyst<bg-slt>/Lyst<bg-slt> PMID:13943454
- Mitf (melanogenesis associated transcription factor): Mitf<Mi-b>/Mitf<Mi-b> PMID:8947051; Mitf<Mi-b>/Mitf<+> PMID:8947051
- Slc38a8 (solute carrier family 38, member 8): Slc38a8<em1Lmon>/Slc38a8<em1Lmon> PMID:37862028; Slc38a8<em1Lmon>/Slc38a8<+> PMID:37862028
- tmgc22: tmgc22/tmgc22
- tmgc25: tmgc25/tmgc25
- tmgc29: tmgc29/tmgc29
- Vps33a (VPS33A CORVET/HOPS core subunit): Vps33a<bf>/Vps33a<bf> PMID:9585243

Further genes annotated to more specific terms (4):
- Ece1 (endothelin converting enzyme 1)
- Pmel (premelanosome protein)
- Dtnbp1 (dystrobrevin binding protein 1)
- Kxd1 (KxDL motif containing 1)

Phenotype: abnormal choroid pigmentation
anomalous coloring of the thin, highly vascularized membrane covering most of the posterior of the eye between the retina and the sclera
Identifier: MP:0005100
Synonyms: abnormal uveal pigmentation
Parent terms: is a abnormal eye pigmentation; is a abnormal optic choroid morphology
Child terms with annotated genes: abnormal choroid melanocyte morphology (4)
